voltage-gated calcium channel complex assembly
Danio rerio, Gene Ontology annotations

Cellular protein complex assembly that results in the formation of a voltage-gated calcium channel complex.

Identifier: GO:0070978
Parent terms: is a protein-containing complex assembly
Aspect: biological process
Evidence codes: IMP mutant phenotype

Genes annotated directly (1):
- cacnb1 (calcium voltage-gated channel auxiliary subunit beta 1): acts upstream of or within, IMP PMID:19008220
